common variable immunodeficiency 5
Rattus norvegicus, Alliance of Genome Resources disease annotations

A common variable immunodeficiency that has material basis in homozygous mutation in the CD20 gene (MS4A1) on chromosome 11q13.

Identifier: DOID:0081148
Synonyms: antibody deficiency due to CD20 defect; CVID5; MS4A1-RELATED CONDITION
Parent terms: is a autosomal recessive disease; is a common variable immunodeficiency
Evidence codes: IEA electronic annotation

Associated genes (1):
- Ms4a1 (membrane spanning 4-domains A1): implicated via orthology, IEA based on MS4A1 (Hsa)
